autosomal dominant limb-girdle muscular dystrophy type 1
Mus musculus, Alliance of Genome Resources disease annotations

An autosomal dominant limb-girdle muscular dystrophy that has material basis in heterozygous mutation in the DNAJB6 gene on chromosome 7q36.

Identifier: DOID:0110305
Synonyms: autosomal dominant limb-girdle muscular dystrophy 1; AUTOSOMAL DOMINANT LIMB-GIRDLE MUSCULAR DYSTROPHY TYPE 1D (DNAJB6); autosomal dominant limb-girdle muscular dystrophy type 1E; LGMD1D; LGMD1E; LGMDD1
Parent terms: is a autosomal dominant limb-girdle muscular dystrophy
Evidence codes: IEA electronic annotation

Associated genes (9):
- Dnajb1 (DnaJ heat shock protein family (Hsp40) member B1): implicated via orthology, IEA based on SIS1 (Sce)
- Dnajb13 (DnaJ heat shock protein family (Hsp40) member B13): implicated via orthology, IEA based on SIS1 (Sce)
- Dnajb2 (DnaJ heat shock protein family (Hsp40) member B2): implicated via orthology, IEA based on mrj (Dme)
- Dnajb3 (DnaJ heat shock protein family (Hsp40) member B3): implicated via orthology, IEA based on mrj (Dme)
- Dnajb4 (DnaJ heat shock protein family (Hsp40) member B4): implicated via orthology, IEA based on SIS1 (Sce)
- Dnajb5 (DnaJ heat shock protein family (Hsp40) member B5): implicated via orthology, IEA based on SIS1 (Sce)
- Dnajb6 (DnaJ heat shock protein family (Hsp40) member B6): implicated via orthology, IEA based on DNAJB6 (Hsa), mrj (Dme)
- Dnajb7 (DnaJ heat shock protein family (Hsp40) member B7): implicated via orthology, IEA based on mrj (Dme)
- Dnajb8 (DnaJ heat shock protein family (Hsp40) member B8): implicated via orthology, IEA based on mrj (Dme)
